Organism: Homo sapiens
Source: Harmonizome dataset HMDB Metabolites of Enzymes
Set type: metabolite
Association: protein-metabolite associations by manual literature curation
Measurement: association by literature curation

Genes (34):
- PLB1 (phospholipase B1)
- CEL (carboxyl ester lipase)
- SLC27A1 (solute carrier family 27 member 1)
- LIPA (lipase A, lysosomal acid type)
- PNPLA4 (patatin like domain 4, phospholipase and triacylglycerol lipase)
- DGAT2 (diacylglycerol O-acyltransferase 2)
- PNLIP (pancreatic lipase)
- MOGAT2 (monoacylglycerol O-acyltransferase 2)
- CPT1A (carnitine palmitoyltransferase 1A)
- PNLIPRP1 (pancreatic lipase related protein 1)
- APOC3 (apolipoprotein C3)
- MTTP (microsomal triglyceride transfer protein)
- APOB (apolipoprotein B)
- LPL (lipoprotein lipase)
- LIPF (lipase F, gastric type)
- APOA5 (apolipoprotein A5)
- APOA4 (apolipoprotein A4)
- CD36 (CD36 molecule (CD36 blood group))
- MOGAT3 (monoacylglycerol O-acyltransferase 3)
- DGAT1 (diacylglycerol O-acyltransferase 1)
- MGLL (monoglyceride lipase)
- CETP (cholesteryl ester transfer protein)
- P4HB (prolyl 4-hydroxylase subunit beta)
- CPT1B (carnitine palmitoyltransferase 1B)
- PNLIPRP2 (pancreatic lipase related protein 2 (gene/pseudogene))
- LIPC (lipase C, hepatic type)
- APOA1 (apolipoprotein A1)
- PNPLA3 (patatin like domain 3, 1-acylglycerol-3-phosphate O-acyltransferase)
- MOGAT1 (monoacylglycerol O-acyltransferase 1)
- LIPE (lipase E, hormone sensitive type)
- CES1 (carboxylesterase 1)
- APOE (apolipoprotein E)
- LIPG (lipase G, endothelial type)
- CPT2 (carnitine palmitoyltransferase 2)

Gene set: TG(20:3(5Z,8Z,11Z)/22:6(4Z,7Z,10Z,13Z,16Z,19Z)/20:4(8Z,11Z,14Z,17Z))
Link: http://www.hmdb.ca/metabolites/HMDB51386
